Organism: Sus scrofa
Source: Gene Ontology annotations
Aspect: biological process
Evidence codes: IBA biological aspect of ancestor; IEA electronic annotation; ISS sequence or structural similarity; TAS traceable author statement

Genes annotated directly (5):
- EFCAB9 (EF-hand calcium binding domain 9): involved in, IBA; IEA
- CATSPERZ (catsper channel auxiliary subunit zeta): involved in, IEA; IBA
- ACRBP (acrosin binding protein): involved in, TAS PMID:15955892
- ABHD2 (abhydrolase domain containing 2, acylglycerol lipase): involved in, IBA; IEA
- CFTR (CF transmembrane conductance regulator): involved in, IEA; ISS

Genes annotated directly: involved in, IBA (9):
BSPH1, CATSPER2, CATSPER3, CATSPERB, CATSPERD, CATSPERE, ELSPBP1, ROPN1, ROPN1L

Genes annotated directly: involved in, IEA (5):
CABYR, PCSK4, ZMYND12, BSP1, SLC26A3

Further genes annotated to more specific terms (3):
CCR6, IQCF1, DEFB4A

GO term: sperm capacitation
A process required for sperm to reach fertilization competence. Sperm undergo an incompletely understood series of morphological and molecular maturational processes, termed capacitation, involving, among other processes, protein tyrosine phosphorylation and increased intracellular calcium.
Identifier: GO:0048240
Parent terms: is a developmental process involved in reproduction; is a cellular process involved in reproduction in multicellular organism; is a cell maturation; part of spermatid development
Child terms with annotated genes: positive regulation of flagellated sperm motility involved in capacitation (3)
